Organism: Homo sapiens
Source: Enrichr library HuBMAP ASCTplusB augmented 2022
Set type: marker genes of a cell type
Resource: https://hubmapconsortium.github.io/ccf-asct-reporter/

Genes (107):
CSF2RB MS4A7 SLA HLA-DMB CD83 ADAM28 EAF2 NCF1 CYB561A3 EVI2B CD72 CCL22 LGALS2 MS4A1 BLNK JAML IFNGR2 IFIT1 FBXO6 CD1C CD68 ICAM1 IGKC CTSH CD74
CYBB IRF7 IL4I1 NFKBIE CERS4 MARCHF1 PHACTR1 SNX22 WDFY4 ADAM8 IFI30 CD79B CLEC10A GPR183 EPN2 TNFRSF13C FCGR2B LILRB1 HLA-DPA1 GRN STX7 PARVB NAPSB CD86 SLC2A5
ICOSLG ENTPD1 IGLC2 GRAP2 IFIT3 CHI3L2 CD79A ELL3 CIITA ALOX5 GSN SNX29P2 LYL1 HLA-DPB1 ZBP1 MNDA TCF4 TLR1 TLR10 LAT2 HLA-DRA ESAM LRRK2 IGHG1 CLNK
CCR6 TYMP SIGLEC10 SPIB NCF2 RUBCNL JAM2 HLA-DQB1 CTSS BTN2A2 COL19A1 HLA-DRB1 FCRL5 ALDH2 FGD2 SLCO5A1 MCOLN2 HVCN1 TVP23A LILRB4 HLA-DQA1 TCL1A RASGRP3 PTAFR CD40
MACROD2 MOB3B LONRF1 HLA-DOA SLC7A7 TSPAN33 IFNGR1

Set: CD8alpha-negative Thymic Conventional Dendritic cell - Thoracic Thymus
